Organism: Mus musculus
Source: miEAA, miRWalk GO mature

microRNAs (7):
- mmu-let-7b-5p
- mmu-miR-136-5p
- mmu-miR-149-5p
- mmu-miR-19b-3p
- mmu-miR-26a-5p
- mmu-miR-324-3p
- mmu-miR-425-5p

microRNA set: GO0008094 dna dependent atpase activity
